N-acetyllactosamine synthase activity (GO:0003945)
Homo sapiens, miEAA, GO Annotations indirect mature

microRNAs (69):
- hsa-miR-1-3p
- hsa-miR-1207-5p
- hsa-miR-122-5p
- hsa-miR-1225-3p
- hsa-miR-1233-3p
- hsa-miR-124-3p
- hsa-miR-125a-3p
- hsa-miR-125a-5p
- hsa-miR-1271-3p
- hsa-miR-128-3p
- hsa-miR-155-5p
- hsa-miR-15a-5p
- hsa-miR-15b-5p
- hsa-miR-16-5p
- hsa-miR-185-5p
- hsa-miR-18a-5p
- hsa-miR-1909-3p
- hsa-miR-195-5p
- hsa-miR-19a-3p
- hsa-miR-19b-3p
- hsa-miR-296-5p
- hsa-miR-3064-5p
- hsa-miR-30a-5p
- hsa-miR-30b-5p
- hsa-miR-30c-5p
- hsa-miR-30d-5p
- hsa-miR-30e-5p
- hsa-miR-3125
- hsa-miR-3173-3p
- hsa-miR-3189-3p
- hsa-miR-3916
- hsa-miR-4306
- hsa-miR-4312
- hsa-miR-4476
- hsa-miR-4490
- hsa-miR-4511
- hsa-miR-4533
- hsa-miR-4641
- hsa-miR-4668-5p
- hsa-miR-4687-3p
- hsa-miR-4712-3p
- hsa-miR-4726-3p
- hsa-miR-4763-3p
- hsa-miR-484
- hsa-miR-495-3p
- hsa-miR-550a-3-5p
- hsa-miR-550a-5p
- hsa-miR-550b-2-5p
- hsa-miR-5688
- hsa-miR-582-3p
- hsa-miR-583
- hsa-miR-598-3p
- hsa-miR-635
- hsa-miR-6504-5p
- hsa-miR-6722-3p
- hsa-miR-6724-5p
- hsa-miR-6773-5p
- hsa-miR-6774-5p
- hsa-miR-6808-5p
- hsa-miR-6859-5p
- hsa-miR-6876-5p
- hsa-miR-6889-3p
- hsa-miR-6891-5p
- hsa-miR-6893-5p
- hsa-miR-7-1-3p
- hsa-miR-7-2-3p
- hsa-miR-766-5p
- hsa-miR-7974
- hsa-miR-940
